Organism: Homo sapiens
Source: Harmonizome dataset HMDB Metabolites of Enzymes
Set type: metabolite
Association: protein-metabolite associations by manual literature curation
Measurement: association by literature curation

Genes (26):
APOC2 CEL CES1 DGAT1 DGAT2 GPAT3 LIPC LIPE LIPF LIPG LPL MGLL MOGAT1 MOGAT2 MOGAT3 MTTP P4HB PLB1 PLIN4 PNLIP PNLIPRP1 PNLIPRP2 PNLIPRP3 PNPLA2 PNPLA3
PNPLA4

Gene list: TG(16:1(9Z)/14:0/18:2(9Z,12Z))[iso6]
Link: http://www.hmdb.ca/metabolites/HMDB10422
